Transcription factor: ZFP42 (ZFP42 zinc finger protein)
Species: Homo sapiens
Database: ChEA3 tissue library, ovary
Content: genes co-expressed with the factor in samples of this tissue

Co-expressed genes (300):
ALG14, TMEM217, PGBD4, MAD2L1BP, CTD-2552B11.3, ZNF557, PLA2G4C, AC156455.2, MRPL14, DNAAF1, EYA3, RSAD2, CCDC167, RPL32P26, RP11-503N18.5, TRMT9B, RP11-44M6.3, GAPDHP71, NT5DC3, PET100, ZNF300P1, PCDHB1, RP11-38O23.4, FHIT, XXBAC-BPG181M17.5,
C4orf36, LRRC69, RP3-499B10.3, GDPGP1, TBC1D22B, NCMAP, NANOG, RPS6P20, RP11-449H3.1, DNTTIP2, POLR1C, SCLY, USP9Y, SCGB1D4, PTGES3L, P2RX5-TAX1BP3, RPL29P25, TAF8, THAP6, PRR19, RPSAP69, NDUFA7, CACNG8, PCBD2, CRYZL1,
CLN3, CLEC3A, LYRM4, PPP1R14BP2, APOBEC3D, KRT19P2, TLCD2, GPATCH2, RP11-382D8.5, UQCRHL, CD3G, PDCL2, KCNG4, ZBTB8A, TOGARAM2, CHST6, ZNF383, SSTR2, SPMIP8, LRRC34, EIF4E, FOXL2NB, SCGB3A2, NDRG2, AC073065.3,
AL049794.1, NDUFV3, HTN1, CEP41, KLHL33, TEX55, RP11-229P13.2, ZNF785, S1PR2, ZNF66, PENK, RP11-90O23.1, CLEC7A, MTRFR, ATAD3C, RRP15, AC000367.1, RPGRIP1L, NME7, CKAP2L, RAB33B, TNFSF15, RP11-749H20.3, GEMIN6, TOR1AIP2,
METTL2B, GPR83, TIGD1, TATDN3, CELF5, SOX11, ZNF302, EFCAB11, CH17-472G23.2, RP11-777J24.1, KLRK1, PIM1, C3orf70, HEPACAM, ZNF26, MTFMT, ITK, NCALD, BCL6, SENP5, TMEM182, HMGB1P39, NIBAN3, RP3-525L6.2, UTP11,
CABP4, GTF2IRD2P1, MTND5P35, TMEM239, LRRC74BNL, MED28, LCN15, KB-1980E6.2, VPS33A, TSPAN10, RP11-486B10.4, TAS2R39, PLEKHA3, LAMB4, FAM110D, HIF3A, C11orf58, MTPAP, RP11-428G5.7, RPL32P3, RP11-369K16.1, P2RX4, LRTOMT, RP11-30P21.2, INGX,
GMPS, GLIPR1L2, CYP3A5, GPM6A, CD33, ATF7IP2, FABP2, AC009299.4, WHAMMP3, PCP4, PSG2, BTBD7P1, GLB1L3, MTND5P7, SLC28A2, ANGEL2, RAB2B, RPL9P3, LILRB4, STAG3L4, MTND5P6, AC108938.5, MDM4, SLC4A1, ORC4,
RP11-903H12.5, OR7E2P, ZSCAN5A, SHOX, ZNF829, LRRC57, FAM110B, HNRNPA1P54, RP1-217P22.2, ZNF669, RTEL1P1, BCAS4, ZNF670-ZNF695, RP11-419L9.1, MFSD1P1, TMEM45A, Z97634.3, EEF1A1P25, RP11-365D9.1, RILPL2, FAM177A1, IL17RE, SLC25A48, CEP43, SMAP2,
RP11-170L3.7, KCNK6, TRIM72, CCNI2, RPP14, AC009963.5, GBP1P1, SH2D3A, FPGT-TNNI3K, CDC27P1, INPP4A, RP11-665E10.5, BTN3A2, CACNA1A, WFDC11, CA5A, SPDYE8, CLDN18, RP11-354K4.1, FAM221A, CFAP69, OR7E116P, MED15P6, PRELP, UBE2V1P6,
OPHN1, PNPO, TERB1, ZNF891, ALG11, XPO6P1, FTH1P22, AC004987.9, GABPB2, SLC35E3, MKNK2P1, PMS2P4, GPR137C, RP11-760D2.13, CA14, MOGAT3, TMEM78, NEGR1, RP11-286N22.8, SPARCL1, MTND5P10, TMEM233, AE000660.4, SLITRK5, TNFRSF9,
GEM, CCL5, AC105342.1, ZNF419, DCP1A, TMEM212, CCNDBP1, KCNJ2, ASB3, UTP23, UNGP1, SLFN12L, U2AF1L4, RP11-64C12.3, OR7E159P, PIP5K1P1, ZBTB25, RPL7L1, SLC25A45, TMEM41B, RP11-309P22.1, KCNE4, RP11-91J3.1, FUT2, CERS5,
RASGRP3, SULT1B1, CSTL1, GFOD2, CD28, RBM48, CFLAR, FGD5P1, SPATA31D2P, CHMP3, VTI1A, GCM1, DPPA4, AKR1B1P1, ARSG, MORN3, RP11-395A23.1, IDO2, CTD-2014N11.2, FBXO48, RP11-231P20.2, RP11-629B11.4, NLRP12, ZFRP1, OR2A13P
